Organism: Homo sapiens
Source: DisGeNET, all sources
Class: Mental Process

Score 0.1 to 0.3 (7):
DRD2, DSG1, PAX3, AGR2, NSG2, TRIB3, CADM2

Disease: Processing speed
UMLS: C0582591
